# HP_ERUPTION_FAILURE

Organism: Homo sapiens
Source: MSigDB 2026.2.Hs, Human Phenotype Ontology

Eruption failure. A tooth which does not erupt within the teeth eruption timeline and after the loss of eruption potential. [https://orcid.org/0000-0002-9338-3017, PMID:31468724]

Members (19):
ANTXR1, APC, CDH11, FAM20A, FGFR1, FLNA, FLNB, HOXD13, IFIH1, IKBKG, LEMD2, LMNA, MAP3K7, PTH1R, SH3BP2, SMCHD1, TCF4, TRIO, ZMPSTE24

Exact source: HP:0000706
